Relations of Homo sapiens LCN8 in curated interaction databases, through Pathway Commons

LCN8 interacts with ARL14 (BioGRID) [PMID 35844135]; FAHD2A (BioGRID) [PMID 33961781]; GFM2 (BioGRID) [PMID 33961781]; LRRC41 (BioGRID) [PMID 33961781]; MKS1 (BioGRID) [PMID 33961781]; NUB1 (BioGRID) [PMID 33961781]; THRSP (BioGRID) [PMID 33961781]; WDR45 (BioGRID) [PMID 33961781].